Gene set: Thyroid cancer follicular
Species: Homo sapiens
Database: Enrichr library Rare Diseases GeneRIF Gene Lists
Set type: genes associated with a disease
Resource: https://www.ncbi.nlm.nih.gov/gene/about-generif

Genes (169):
AKT1, AKT3, ALK, BCL2, BIRC5, BRAF, BSG, CA9, CAV1, CBX7, CCNA2, CCNB1, CCND1, CD86, CDH1, CDKN1A, CDKN1B, CDKN2A, CLDN1, COPS5, CTNNB1, CXCL12, CXCR4, CYP24A1, DICER1,
DIO1, DIO2, DPP4, EGF, EGFR, ENPP2, ERBB2, ESR1, ESR2, ETV6, EZH2, FAS, FN1, FOXE1, FOXP3, FXYD5, GHRL, GNB3, GSTM1, GSTO1, GSTP1, GSTT1, HABP2, HGF, HHEX,
HIF1A, HLA-C, HLA-G, HMGA2, HRAS, ID1, IDH1, IGF1, IGF1R, IGF2BP3, IL10, IL18, IL6, INSL3, KDR, KIT, KRAS, KRT19, LCN2, LDHA, LGALS3, LRP1, MAPK1, MAPK3, MC1R,
MCM3, MDM2, MET, MIR126, MIR130B, MIR142, MIR146A, MIR146B, MIR222, MIR375, MKI67, MMP2, MMP9, MTOR, MUC1, MYC, NAT2, NCAM1, NCOA4, NES, NFKB1, NIBAN1, NKX2-1, NME1, NOTCH1,
NPM1, NR4A1, NRAS, NTRK3, P2RX7, PAX8, PDGFRA, PHB1, PIK3CA, PLAU, PLAUR, PLK1, POSTN, PPARG, PRKCA, PTEN, PTGS2, PTK2, PTTG1, RAP1GAP, RASAL1, RASSF1, RASSF5, RET, RUNX2,
S100A4, S1PR1, S1PR3, SDHB, SDHD, SEPTIN7, SERPINB5, SFN, SIRT3, SLC16A2, SLC26A4, SLC2A1, SLC5A5, SLC5A8, SNAI1, SNAI2, SOD2, SP1, SPP1, STK11, STOML2, STT3A, TACSTD2, TERT, TFF3,
TG, TGFB1, THBS1, THRA, THRB, TIMP3, TNFSF10, TNFSF11, TP53, TP53BP1, TP63, TPO, TSHR, VDR, VEGFA, VEGFC, WDR3, XIAP, XRCC3
